Organism: Mus musculus
Source: DIANA-TarBase v9

Targets supported by HITS-CLIP (1):
Pdlim5

microRNA: mmu-miR-203b-5p
